# Ovarian Cysts

Organism: Homo sapiens
Source: Enrichr library DisGeNET
Set type: genes associated with a disease
Resource: https://www.disgenet.org

Genes (74):
- AGTR2 (angiotensin II receptor type 2)
- AHR (aryl hydrocarbon receptor)
- AKT1 (AKT serine/threonine kinase 1)
- AKT2 (AKT serine/threonine kinase 2)
- AMELY (amelogenin Y-linked)
- ANG (angiogenin)
- ATP6V0D2 (ATPase H+ transporting V0 subunit d2)
- C1QB (complement C1q B chain)
- CACNB3 (calcium voltage-gated channel auxiliary subunit beta 3)
- CD274 (CD274 molecule)
- CD44 (CD44 molecule (IN blood group))
- CD68 (CD68 molecule)
- CDH3 (cadherin 3)
- CFD (complement factor D)
- COL11A1 (collagen type XI alpha 1 chain)
- COL1A2 (collagen type I alpha 2 chain)
- CTU1 (cytosolic thiouridylase subunit 1)
- CXCL8 (C-X-C motif chemokine ligand 8)
- CYP17A1 (cytochrome P450 family 17 subfamily A member 1)
- CYP19A1 (cytochrome P450 family 19 subfamily A member 1)
- EGF (epidermal growth factor)
- EGFR (epidermal growth factor receptor)
- ERBB2 (erb-b2 receptor tyrosine kinase 2)
- ESR1 (estrogen receptor 1)
- FGD2 (FYVE, RhoGEF and PH domain containing 2)
- FKBP10 (FKBP prolyl isomerase 10)
- FLT1 (fms related receptor tyrosine kinase 1)
- FOXL2 (forkhead box L2)
- FSHR (follicle stimulating hormone receptor)
- GABRA1 (gamma-aminobutyric acid type A receptor subunit alpha1)
- GKN1 (gastrokine 1)
- GPR34 (G protein-coupled receptor 34)
- IARS2 (isoleucyl-tRNA synthetase 2, mitochondrial)
- IHH (Indian hedgehog signaling molecule)
- IL6 (interleukin 6)
- ILK (integrin linked kinase)
- INSR (insulin receptor)
- LHB (luteinizing hormone subunit beta)
- LTF (lactotransferrin)
- MADCAM1 (mucosal vascular addressin cell adhesion molecule 1)
- MAGOHB (mago homolog B, exon junction complex subunit)
- MBL2 (mannose binding lectin 2)
- MBL3P (mannose-binding lectin family member 3, pseudogene)
- MFAP2 (microfibril associated protein 2)
- MMP1 (matrix metallopeptidase 1)
- MMP2 (matrix metallopeptidase 2)
- MMP9 (matrix metallopeptidase 9)
- MS4A1 (membrane spanning 4-domains A1)
- NFKB1 (nuclear factor kappa B subunit 1)
- NMT2 (N-myristoyltransferase 2)
- NR2F1 (nuclear receptor subfamily 2 group F member 1)
- NXPH2 (neurexophilin 2)
- OFD1 (OFD1 centriole and centriolar satellite protein)
- PEX14 (peroxisomal biogenesis factor 14)
- PIK3CA (phosphatidylinositol-4,5-bisphosphate 3-kinase catalytic subunit alpha)
- PIK3R1 (phosphoinositide-3-kinase regulatory subunit 1)
- POMC (proopiomelanocortin)
- PRKN (parkin RBR E3 ubiquitin protein ligase)
- PTEN (phosphatase and tensin homolog)
- PTGER4 (prostaglandin E receptor 4)
- PTGS1 (prostaglandin-endoperoxide synthase 1)
- PTGS2 (prostaglandin-endoperoxide synthase 2)
- RAF1 (Raf-1 proto-oncogene, serine/threonine kinase)
- RNASE3 (ribonuclease A family member 3)
- RPL5 (ribosomal protein L5)
- SFRP4 (secreted frizzled related protein 4)
- STAR (steroidogenic acute regulatory protein)
- STK11 (serine/threonine kinase 11)
- TIMD4 (T cell immunoglobulin and mucin domain containing 4)
- TMBIM4 (transmembrane BAX inhibitor motif containing 4)
- TMEM59L (transmembrane protein 59 like)
- TMOD1 (tropomodulin 1)
- UOX (urate oxidase (pseudogene))
- VEGFA (vascular endothelial growth factor A)
